microRNA set: GO0005127 ciliary neurotrophic factor receptor binding
Species: Mus musculus
Database: miEAA, miRWalk GO mature

microRNAs (4):
- mmu-miR-149-5p
- mmu-miR-24-3p
- mmu-miR-425-5p
- mmu-miR-301b-3p
